Gene group: SNAG transcriptional repressors
Species: Homo sapiens
Database: HGNC gene groups
Description: References: PMID:23102646.
Identifier: HGNC group 1259

Members (10):
- SCRT2 (scratch family transcriptional repressor 2)
- GFI1 (growth factor independent 1 transcriptional repressor)
- SNAI3 (snail family transcriptional repressor 3)
- SNAI1 (snail family transcriptional repressor 1)
- GFI1B (growth factor independent 1B transcriptional repressor)
- INSM1 (INSM transcriptional repressor 1)
- SNAI2 (snail family transcriptional repressor 2)
- INSM2 (INSM transcriptional repressor 2)
- SCRT1 (scratch family transcriptional repressor 1)
- OVOL1 (ovo like transcriptional repressor 1)
